# phosphopyruvate hydratase complex

Organism: Candida tropicalis MYA-3404
Source: Gene Ontology annotations
Aspect: cellular component
Evidence codes: IEA electronic annotation

A multimeric enzyme complex, usually a dimer or an octamer, that catalyzes the conversion of 2-phospho-D-glycerate to phosphoenolpyruvate and water.

Genes annotated directly (2):
- CTRG_04184 (enolase 1): part of, IEA
- ENO1 (phosphopyruvate hydratase): part of, IEA

Identifier: GO:0000015
Synonyms: enolase complex
Parent terms: is a catalytic complex; part of cytosol
